GO term: regulation of translational initiation by tRNA modification
Species: Xenopus laevis
Database: Gene Ontology annotations
Description: A process in which translation initiation is regulated by post-translation modifications of a tRNA molecule.
Identifier: GO:1990983
Parent terms: is a tRNA modification; is a regulation of translational initiation
Aspect: biological process
Evidence codes: IEA electronic annotation

Genes annotated directly (1):
- alkbh1.L (alkB homolog 1, histone H2A dioxygenase L homeolog): acts upstream of or within, IEA
